Organism: Drosophila melanogaster
Source: FlyBase gene groups

Members (1):
- Ih (I[[h]] channel)

Gene group: Hyperpolarization-activated cyclic nucleotide-gated potassium channels (HCN)
Identifier: FBgg0000528
Parent terms: subgroup of Cyclic nucleotide-activated cation channels (ICNG); subgroup of Voltage-gated potassium channel subunits (KV)
